Hepatitis B
Homo sapiens, miEAA, miRPathDB KEGG mature

microRNAs (168):
hsa-let-7a-5p, hsa-let-7b-5p, hsa-let-7c-5p, hsa-let-7f-2-3p, hsa-let-7g-5p, hsa-miR-101-3p, hsa-miR-105-5p, hsa-miR-106a-5p, hsa-miR-106b-5p, hsa-miR-10b-5p, hsa-miR-1199-3p, hsa-miR-124-3p, hsa-miR-125a-5p, hsa-miR-125b-5p, hsa-miR-126-3p, hsa-miR-1268a, hsa-miR-1268b, hsa-miR-130a-3p, hsa-miR-132-3p, hsa-miR-135a-5p, hsa-miR-135b-5p, hsa-miR-138-5p, hsa-miR-139-5p, hsa-miR-140-5p, hsa-miR-141-3p,
hsa-miR-142-5p, hsa-miR-143-3p, hsa-miR-144-5p, hsa-miR-145-5p, hsa-miR-146a-5p, hsa-miR-146b-5p, hsa-miR-148a-3p, hsa-miR-152-3p, hsa-miR-1537-5p, hsa-miR-155-3p, hsa-miR-155-5p, hsa-miR-15a-5p, hsa-miR-15b-5p, hsa-miR-16-1-3p, hsa-miR-16-5p, hsa-miR-17-5p, hsa-miR-181a-5p, hsa-miR-182-5p, hsa-miR-184, hsa-miR-185-5p, hsa-miR-18a-5p, hsa-miR-193a-3p, hsa-miR-193b-3p, hsa-miR-195-5p, hsa-miR-196a-5p,
hsa-miR-196b-3p, hsa-miR-196b-5p, hsa-miR-199a-5p, hsa-miR-19a-3p, hsa-miR-200a-3p, hsa-miR-200b-3p, hsa-miR-200c-3p, hsa-miR-203a-3p, hsa-miR-203a-5p, hsa-miR-204-3p, hsa-miR-204-5p, hsa-miR-205-5p, hsa-miR-2054, hsa-miR-206, hsa-miR-20a-5p, hsa-miR-20b-5p, hsa-miR-21-3p, hsa-miR-21-5p, hsa-miR-211-5p, hsa-miR-214-3p, hsa-miR-216b-5p, hsa-miR-22-3p, hsa-miR-221-3p, hsa-miR-223-3p, hsa-miR-224-5p,
hsa-miR-23a-3p, hsa-miR-23b-3p, hsa-miR-24-3p, hsa-miR-25-3p, hsa-miR-26a-5p, hsa-miR-27a-3p, hsa-miR-28-3p, hsa-miR-2861, hsa-miR-29a-3p, hsa-miR-29b-1-5p, hsa-miR-29b-3p, hsa-miR-29c-3p, hsa-miR-302a-5p, hsa-miR-30a-3p, hsa-miR-30c-5p, hsa-miR-3134, hsa-miR-3153, hsa-miR-3157-5p, hsa-miR-32-5p, hsa-miR-323a-3p, hsa-miR-323b-3p, hsa-miR-33b-5p, hsa-miR-34a-3p, hsa-miR-34a-5p, hsa-miR-34b-3p,
hsa-miR-34b-5p, hsa-miR-34c-5p, hsa-miR-363-3p, hsa-miR-365a-3p, hsa-miR-3661, hsa-miR-3671, hsa-miR-374c-3p, hsa-miR-378a-3p, hsa-miR-381-5p, hsa-miR-422a, hsa-miR-424-5p, hsa-miR-425-5p, hsa-miR-429, hsa-miR-4325, hsa-miR-433-3p, hsa-miR-448, hsa-miR-449a, hsa-miR-449b-5p, hsa-miR-4512, hsa-miR-451a, hsa-miR-452-5p, hsa-miR-4524a-5p, hsa-miR-4524b-5p, hsa-miR-4527, hsa-miR-4643,
hsa-miR-4680-3p, hsa-miR-4689, hsa-miR-4718, hsa-miR-4783-5p, hsa-miR-4789-3p, hsa-miR-487b-3p, hsa-miR-490-5p, hsa-miR-494-3p, hsa-miR-497-5p, hsa-miR-4999-5p, hsa-miR-503-3p, hsa-miR-503-5p, hsa-miR-518c-3p, hsa-miR-5197-5p, hsa-miR-519d-3p, hsa-miR-542-3p, hsa-miR-543, hsa-miR-548n, hsa-miR-574-3p, hsa-miR-585-3p, hsa-miR-590-5p, hsa-miR-601, hsa-miR-603, hsa-miR-619-3p, hsa-miR-622,
hsa-miR-638, hsa-miR-646, hsa-miR-6503-5p, hsa-miR-663a, hsa-miR-668-3p, hsa-miR-6733-5p, hsa-miR-6841-5p, hsa-miR-6866-5p, hsa-miR-7-5p, hsa-miR-708-5p, hsa-miR-888-5p, hsa-miR-892b, hsa-miR-9-3p, hsa-miR-92a-1-5p, hsa-miR-93-5p, hsa-miR-933, hsa-miR-95-3p, hsa-miR-98-5p
